# Utp3 (UTP3 small subunit processome component)

Organism: Mus musculus
Source: TFLink, small- and large-scale evidence

Targets (1308):
Dctn5, Igsf9, Tut7, Zfp668, Matr3, Mrps28, Acss2, Pogk, Mapk14, Snx15, Otud7b, Drg2, Cpne4, Tsc22d1, Etv4, Vps28, Ezh2, Chmp1a, Grb10, Vcpip1, Ptpn12, Rasd2, Rpl13, Arid5a, Wdr83,
Cep63, Pld2, Ogg1, Crat, Tial1, Sh3rf1, Map3k20, Dynlrb1, Pmvk, Kif26b, Gpatch4, Ighv1-67, Pdik1l, Zfp672, Ankhd1, Nt5c3b, Tmem14a, Adamts14, Rwdd4a, Thap3, Med22, H3c2, Rps27, Fastkd1, Ddx19a,
Pard6a, Tbc1d1, Unc5a, Ppp1cb, Slbp, Cdc27, Ptp4a1, Cdiptos, Cacybp, Pnisr, Nol7, Bag1, Cdk5rap3, Cdc42bpa, Fis1, Trmt2a, Acads, Yap1, Zbed6, Yjefn3, Sorbs2, Irak1, Rsf1, Ankrd17, Zfp383,
Vps72, Yif1a, Coq3, Washc3, Ecd, Med18, Mrps10, Mcm4, Nup85, Nop56, Plod3, Ankrd44, Zfp319, Sec11a, Mpc2, Nabp2, Golga2, Gm10800, Arrdc3, Sf3b1, Rps6, Kit, Ikzf3, Cic, Rab13,
Atp6v0d1, Fdxacb1, Nek1, Uba6, Zmat5, Spdya, Homer3, Edc4, Cpped1, Pmm2, Polg, Rpl18a, Pfkl, Zfp652, Uhrf2, Gm42878, Tbc1d9, Gtpbp4, Pi4k2b, Kat8, Zfp985, Alad, Ercc6, Hnrnpk, Ap1m1,
Socs4, Pam, Fbxl17, Zfp11, Cdk11b, Prdx1, Irf8, Rbm25, Zfyve1, Ppp2r5a, Zfp784, Pou2f1, Ddx4, Smap2, Klhl35, Nr2c2ap, Pdia3, Gdpd1, Ddias, Taco1, Krcc1, Krtap28-13, Ccn3, Pcdhac1, Riok1,
Alkbh3, Itfg1, Nppb, Tmcc2, Tmem242, Odr4, Psma2, Zfp455, Ggt7, Zfp609, Anapc7, Nbeal1, Mad1l1, Eif5, Trrap, Rsrc2, Psmc3ip, Crls1, Gm43720, Def8, Zcchc14, Ccne2, Nt5m, Ferry3, Phb2,
Cnga3, Hemk2, Cnpy1, Mrpl11, Dync1li2, Rpl34, Nox4, Lmf1, Sigmar1, Srsf7, Btf3l4, Prkdc, Sf1, Brd9, Stam, Cln8, Kntc1, Cdk20, Tsc22d4, H2bc18, Syf2, Pxn, Sav1, Bmp7, Kcnh1,
Tnks, Swi5, Dsn1, Smg7, Atp1b1, Stk38, Plscr1, Ptprn2, Rnpepl1, Tgs1, Rprd2, Prkacb, Mettl25b, Dhx38, Pole3, Vps4a, Ddost, Tti2, Supt5, Rfc4, Hmox1, Rnf166, Dync1i2, Rft1, Marveld3,
Urb2, Mtch2, Gdap1, Ahctf1, Hmgn2, Tnpo3, Ndufs7, Cdipt, Ints8, Tcta, Pop7, Ube2k, H2ac4, Rpl23, Vps29, Septin8, Tcf12, Polr1has, Pask, Wwp1, Cnot4, Adipor1, Sucla2, Zfp180, Rps19,
Col4a1, Ndufb3, Egfl7, Cog2, Urb1, Abhd3, Itfg2, Tsn, Sfpq, Ccdc88a, Stk11ip, Smim19, Gli3, Cdin1, Ccdc158, Rnf220, Atg16l2, Cox16, Agtrap, Rragd, Tsacc, H4c1, Rpl7, Inava, Cnot2,
Fam43a, Napg, Svbp, Cript, Rack1, Mrpl58, Synm, Relb, Ccdc102a, Carf, Adgrl2, Rcc1, Card19, Gm9903, Fmn1, Arfgap1, Ehbp1, Klhl22, Pard3, Arhgef7, 4933424G06Rik, Rnf43, H2ac22, Arhgap22, Cyb5d1,
Ficd, Unc50, Tmem203, Pgap1, Tra2b, Ddx54, Gtf2h1, Bbc3, Ntpcr, Polr3e, Wdr37, Mrpl32, Papola, Vgll4, Aars2, Tiparp, Hacl1, Amfr, Cyth2, Mars1, Pdlim7, S100pbp, Tars1, Arid3b, Nup133,
Dux, Ddx39b, Pabpc1, Zfyve16, Rbm47, Nubp1, Ngdn, Wbp4, Naa50, Hpca, Slitrk5, Gm20715, Glud1, Kxd1, Fstl5, Mbtd1, Insr, Zbtb21, Oser1, Gnpat, Ell2, Rrm2b, Zfp451, Ttc14, Gar1,
Ccdc146, Trmt1l, Snx5, Safb, Timm44, Hnrnph1, Elp5, Coxfa4l3, Polr1b, Ppp1r12b, Med25, Rnf227, Xrcc5, Itm2c, Abcf1, Srsf2, Zmat3, Hcfc1r1, Rb1cc1, Dbr1, Atp6v1a, Tuba4a, Mterf4, Arhgdia, Zbtb7a,
Prr5, Asxl1, Lrrc75a, Rpe, Mafg, Lnpep, Tor1aip1, Kansl3, Sirt6, Aldh3a2, Atp13a1, Ap1s1, Naa38, H1f3, Cox11, Pbx4, Afg3l1, Zscan10, Zswim7, Tmco1, Cdkl2, Epb41l4b, Irak2, H3-3a, 2310057M21Rik,
Ifrd1, Sema3a, Itgb3bp, Wsb1, Rundc3a, Ndufaf1, Disp2, Slc16a9, Ect2l, Hnrnpm, Pdp1, Mdm4, Inf2, Wtap, Ep300, Dnajc1, Mtus2, Hycc2, Ino80e, Adgrb3, Cenph, Qsox1, Tgfb2, Cux2, Ttc39d,
Cct3, Sprtn, Ptpa, Dhcr7, Gpx1, Hist1h2ap, Zc3h18, Trmt6, Gpc2, Rnf38, Rnf121, Polr2a, Rasgef1c, Palb2, Zc3h14, Myl4, Tmem234, Zfp142, H2ac8, Aunip, Asic3, Eif4a2, Senp8, Clptm1, Aldh1a3,
Safb2, Ncapd2, Nbn, Mylip, Lysmd1, Arl8a, Ssbp1, Cnot8, Ttc19, Myo1h, Exoc8, Spag4, Klhdc9, Rad17, Gprin1, Borcs8, Cfap298, Bspry, Pgap3, Kcnt2, Calm3, Cacna1h, Zfp729a, Elof1, Dab2,
Ubr2, Catip, Epc2, Psma6, Tmem68, Thumpd2, Cxcl3, Hecw2, Xrcc4, Vwa8, Ppm1d, Tmem63a, Ndufa13, Maskbp3, Fam187b, Ranbp17, Ubiad1, Kcnq1, Mpz, Gcc2, Fbxo33, Akap8, Cnr1, Srd5a3, Taf15,
Zbtb38, Wdr45b, Cnot1, Tmem129, Rpl26, Hdac10, Zfp770, Tinf2, Sptb, Myorg, Atf6, Cfap299, Gm28557, Arfgap2, Ncbp2, Dctd, Emc4, Ubqln1, Cog4, Zc3h13, Sin3b, Ccdc9, Gm20458, Cyp27a1, Lrrfip1,
Prkcz, Prkag3, Phkb, Adam5, Fam53a, Znrf3, Niban3, Ipo9, Mlec, Gm20532, Vps35, Tbc1d8, Amdhd2, Dedd, Cfap65, Mfsd11, Ncam1, Sdc2, Ccdc28a, 4933430I17Rik, Tyms, Ints14, Gtpbp6, Necab2, Eif4e2,
Smim8, Rala, AU041133, Romo1, Fam221a, Zmiz2, Rbbp9, Prkrip1, Ccdc18, Thoc6, Ppia, Naa25, Abcb4, Vps36, Amn1, Fam98b, Wdtc1, Eef1b2, H2ac23, Trap1, Ppp4r3b, Pms2, Phf20, Zc3h6, Cited2,
Rfxank, Gramd1b, Parp6, Snx18, Slc2a4, Serpinb6a, Luzp1, Mmadhc, Cfap97, Tmem79, Txndc12, Rad51ap1, Xndc1, Rbm34, Ncald, Rab3gap2, Coa5, Sdhc, Pigw, B3gnt2, Mtbp, Esco1, Mrpl37, Glrx3, Cep128,
U2af1, Birc6, Map4k5, Trmt10c, Stag3, Alg9, Rasgef1a, Scg2, Zdhhc17, Rnls, Amz2, Gm5134, Relt, Keap1, Dlgap4, Rbbp5, Lpcat2, Scg3, Sfmbt1, Ano6, Zfp408, Dcaf6, Phlda3, Adsl, Rpl9,
Tex30, Znrf1, Prkd3, Actr1b, Tmed5, Prpf8, Ppie, Pex7, Exoc3, Kidins220, Hlcs, Fads6, Dpy19l4, Slc7a6, Ppp3cb, Ptpre, Mrpl51, Gabpb1, Rpl31, Atg7, Ucp1, Nmral1, Lefty2, Efcab12, Dguok,
Atl1, Gipc1, Aggf1, Snapc5, Zfp560, Dusp1, Rbm4b, Kmt2d, Dhps, Ap3s2, Kmt5a, Banf1, Mrm2, Timm23, Usp22, Ppp1r26, Eif4a3, Ndufs1, Slc25a12, Tradd, Ppp1r9a, Terf2, Zcchc8, Fam53b, Haspin,
Ndufaf8, Cbfb, Rps17, Csnk1d, Ndor1, Cacng3, 4930519P11Rik, Mast3, Spata33, Galt, Ubxn7, Dis3l, Zfp82, Tmem179, Supv3l1, Ppp2r3d, Pex5, Cnnm1, Dcun1d2, Fmc1, Plekhh1, Pfkp, Fem1a, Mtg1, Cd2bp2,
Osbpl3, Zfp998, Wdr83os, Smim14, Cep41, Ahi1, Pa2g4, Thap11, Kif20a, Agfg1, Eif4a1, Desi2, Ak6, Plec, Sertad4, Gm9958, Ralgps2, Dolk, Midn, Enc1, Tmem183a, Parg, Arg2, Sdf4, Lias,
Zc3h7a, Plekhm3, Rad9b, Pnldc1, Abl2, Slc35b2, Raly, Mtmr6, Aldh2, Dusp23, Shisa7, Anxa2r2, Rpl27, Rrp15, Scrt1, Tent4a, Galnt9, Gga3, Trmt9b, Il17ra, Sdccag8, Gpr35, Nme7, Dnajb12, Irs2,
Gpr176, Zbtb45, Nudt1, Mapk1ip1l, Nmbr, Hint1, Nup93, Cherp, Tipin, Mapkapk5, Naa60, Pym1, Cdk5r2, Farsa, Ttc9, Swt1, Gtpbp2, Yipf3, Pcnx4, Ash2l, Prcp, Fa2h, Gphn, Acyp2, Zdhhc12,
H2ac7, Cacna1a, Arhgef12, Hdlbp, Xrcc2, Zkscan8, Hps5, Mrpl21, Dcaf11, Taf9, Marchf4, Xntrpc, Clgn, Ssrp1, Polr3b, Atad2b, Mettl16, Mettl3, Tmed3, Vamp4, Lysmd2, Mcm8, Smad1, Lpcat3, Coq8a,
Tlk2, Chtf8, Mark2, Pkp4, Cyp51, Ighmbp2, Cc2d1a, Mul1, Gins3, Scap, Mef2a, Jpt1, Ccdc159, Ufsp2, Asns, Asf1b, Nr5a2, Efhc1, Sgms1, Rbm33, Lgals8, Usp40, Bcat1, Topors, Sh3glb1,
Marchf8, Snap29, Wdr38, Aacs, Jtb, Tbc1d13, Srek1ip1, 1110004F10Rik, Tcea1, Nfyb, Ap1g1, Nup188, Ccdc3, Ywhaq, Maneal, Tepsin, Rhot1, Tab1, Sgk1, Hspa9, Acd, Ndufa12, Barhl1, Lztr1, Fra10ac1,
Klhl10, Mlst8, Sass6, Fitm2, H2bc4, Rrp1, Cdc16, Hnrnpf, Haus6, Dnajb2, Bcs1l, Slc4a3, Slc30a2, Wdr12, Ccdc93, Fam133b, Akap10, Adprs, Zmynd19, Stxbp4, Wdfy1, Nufip2, Irf6, Map7, Gm10717,
Gpat4, Ctu2, Mtx3, Gabarapl2, Csrp1, Fto, Cops4, Palld, Polr1h, Hsp90aa1, Upf3a, Chmp6, Ppp2r2d, Mphosph6, Pold3, Boll, Cirbp, Ca7, Rps8, Nxpe3, Tbl1xr1, Zfp629, Lrp11, Zfp207, Ddx19b,
Tbc1d14, Rbm48, Catsper2, Yars1, Efcab7, Rab8a, Aldoa, Cacng2, Ripor1, Myo19, Mplkipl1, Mrpl44, Clcn3, Gm11168, Sumo1, Pecr, Rsl1, Psenen, Nuf2, Tbc1d9b, Prag1, Uqcr10, Cnpy3, Syt14, Lpcat1,
Surf6, Syce2, Adgra2, Cdh23, Scfd1, Tacc1, Chst10, Mrps14, Zfp612, Bscl2, Mob4, Taf10, Rps19bp1, Klhdc4, Dnaja2, Ipo8, Ago3, Spata25, Zfp597, Gpr45, Ccnj, Dhx29, Unc80, Trmt13, Spcs1,
Utp14b, Fam131a, Prpsap1, Nrde2, Tm2d3, Dus1l, Txnl4b, Emg1, Fbxo7, Slc9d1, Gm10718, Gls, Usb1, Dcbld1, Stxbp5l, B9d2, Srsf10, Gtpbp3, Zfp628, Mnt, Mgme1, Mccc1, Arhgap1, Rps20, Pdcd5,
Rcn2, Mettl4, Zfp947, Ptpn3, Mthfd1l, Aldh9a1, Ints5, Stx7, Mcat, P2rx3, Asah1, Znhit1, Rhoa, Tut1, Paip2, Actb, Xkr6, Ldhal6b, Pank3, Top1, Knl1, Zfp948, Blzf1, Aaas, Prmt9,
Trp53bp2, Tcf4, Serinc5, Pacc1, Epn1, Lonp2, Adgrv1, Tmeff1, Tnpo1, Zfp646, Nrxn2, Alg8, Zranb3, Gpr155, Smarcal1, Mettl21a, Tmem119, Map3k9, Tob2, Lyrm1, Faah, Gsta4, Eif1b, Fam114a1, Pi4ka,
Zzz3, Aatf, Calm1, Kdsr, Scnm1, Arf6, Uchl3, Maml1, Oaz1, Zfp345, Lsr, Acbd3, Fyttd1, Dnajb9, Urgcp, Etfbkmt, Auh, Zfpm1, Rnaseh2c, Commd9, Fbxl5, Ocel1, Zfp960, Rex1bd, Dcun1d3,
Pgk1, Chmp5, Psmd3, Sirt1, Eef1a1, Drd4, Ube3d, Cux1, Myo9a, Zfp146, Socs1, Yars2, H2ac6, Tlr1, Cenps, Trim36, Dot1l, Rita1, Ptpn14, Psmd1, Stard3nl, Eps15, Ctsl, Psme1, Fam98c,
Traip, Zfx, Pik3c2b, Tmem70, Cibar1, Lypd4, Trappc11, Prmt3, Mmgt2, Atxn7l1, Zfp768, Ublcp1, Smarce1, Zc3h11a, Unc13a, Pbk, Cyb5r4, Adnp, Exosc4, Hnrnpu, Hus1, Pafah1b3, Zfp963, Pex1, Rnf10,
Apba2, Ankzf1, Pcmtd1, Ctdnep1, Ckap2, Cilk1, Serbp1, Slc9a5, Rasa1, G430095P16Rik, Csnk2a2, Dcaf12, Med4, Tmem186, Mkrn3, Tsen15, Tor1aip2, Laptm4a, Bcl6, Ppp4r3a, Zfp341, Arhgap19, Mphosph9, Usp48, Sec61a2,
H2ac13, Zfp760, Amer3, Acaa1a, Rps2, Insig1, H2ac15, Tmem165, Ripk1, Dap, Uqcc4, Rps27l, Samhd1, Map4, Atxn2l, Rubcn, Rpl6, Tardbp, Pemt, Agbl5, Zfp882, Scp2, Sephs1, Schip1, Sh3pxd2b,
Utp4, Zer1, Pus7, Rpgrip1l, Hcfc2, Atg9a, Hirip3, Myd88, Alkbh7, Dennd1b, Kcnn2, Tpr, Rpl7a, Polr2m, Adora1, Eif1ad, Brf2, Wdhd1, Srebf1, Glis3, Kctd15, Actr3, Sec13, Agk, Mymx,
Pde8a, Elk4, Traf7, Cers4, Bcl7c, Dipk1b, Heatr6, Derpc, Mrps7, Atp6v1h, Cyrib, Gabpb2, Polr1c, Rasa3, Arhgap12, Nfs1, Grcc10, Vangl2, Zbtb7b, Fignl1, Fam149b, Jpt2, Deaf1, Nos1ap, Dtl,
Sipa1, Gpc1, Asxl2, Pkp2, Tmem167, Mrpl13, R3hdm1, U2af1l4, Gm10644, Glra1, Vta1, Mrpl12, Eprs1, Gm10722, Dcaf8, Prpf4, Sulf1, Hspbp1, Acsl3, Phip, Frat1, Mri1, Rrm1, Gm10308, Gm10801,
Aamdc, Gm21738, Eif3i, A730061H03Rik, Hk1, Cage1, Sf3b3, Anp32e, Calm2, Ncbp2as2, Srp19, Ppp1r8, Pnpla8, Cyb5rl, Zfp644, Snx25, Usp8, Eif3b, Cep170, Socs5, Sdc4, Ercc2, Nrm, Ift56, Gm7008,
Sys1, Ywhae, H2bc7, Lyrm9, Brme1, Tmem169, Ccdc148, H2ac11, Rbm7, Ino80, Usp38, Fnta, Slc35a1, Msi2, Zfp866, Fbxl8, Coq5, Ing5, Galnt11, Anapc13, Cwc27, Ikbkb, Pacs1, Rbm39, Gtf2e2,
Rmi1, Klhdc8b, Tmem80, Rps5, Erbin, Rpl11, Fuz, Zfp708, Cbr4, Slc16a14, Ppp1r14b, Spata31e2, Slc60a1, Zc3h3, Uggt1, Ranbp1, Pdf, Pnkd, Dmrtc2, Tenm3, Stau1, Eya1, Rabif, Ctcf, Gm5113,
Ywhaz, Pde4c, Sfi1, Piezo2, Nuak2, Brpf1, Btd, Stoml2
